Organism: Homo sapiens
Source: miEAA, GO Annotations mature

microRNAs (1):
hsa-miR-142-3p

microRNA set: regulation of synaptic transmission, glutamatergic (GO:0051966)
